KHAZAYI
Homo sapiens, Enrichr library Enrichr Users Contributed Lists 2020

Set type: gene lists contributed by users
Resource: https://maayanlab.cloud/Enrichr

Genes (42):
- PMEPA1 (prostate transmembrane protein, androgen induced 1)
- CNST (consortin, connexin sorting protein)
- MBNL2 (muscleblind like splicing regulator 2)
- EIF2AK4 (eukaryotic translation initiation factor 2 alpha kinase 4)
- SMYD3 (SET and MYND domain containing 3)
- CHUK (component of inhibitor of nuclear factor kappa B kinase complex)
- KCNC3 (potassium voltage-gated channel subfamily C member 3)
- KLHL20 (kelch like family member 20)
- GRM8 (glutamate metabotropic receptor 8)
- DIAPH2 (diaphanous related formin 2)
- NXT2 (nuclear transport factor 2 like export factor 2)
- BCKDHA (branched chain keto acid dehydrogenase E1 subunit alpha)
- RNF115 (ring finger protein 115)
- TRAT1 (T cell receptor associated transmembrane adaptor 1)
- MAST2 (microtubule associated serine/threonine kinase 2)
- CENPL (centromere protein L)
- ID4 (inhibitor of DNA binding 4)
- ABCC9 (ATP binding cassette subfamily C member 9)
- CDC42EP1 (CDC42 effector protein 1)
- PSMA1 (proteasome 20S subunit alpha 1)
- EFHB (EF-hand domain family member B)
- HACL2 (2-hydroxyacyl-CoA lyase 2)
- NPLOC4 (NPL4 homolog, ubiquitin recognition factor)
- ACY1 (aminoacylase 1)
- RNASEH2A (ribonuclease H2 subunit A)
- AIDA (axin interactor, dorsalization associated)
- CD2BP2 (CD2 cytoplasmic tail binding protein 2)
- APBB2 (amyloid beta precursor protein binding family B member 2)
- SYBU (syntabulin)
- LRTM2 (leucine rich repeat transmembrane protein 2)
- MXI1 (MAX interactor 1, dimerization protein)
- MAP3K11 (mitogen-activated protein kinase kinase kinase 11)
- LSG1 (large 60S subunit nuclear export GTPase 1)
- KCNH1 (potassium voltage-gated channel subfamily H member 1)
- PURA (purine rich element binding protein A)
- WTAP (WT1 associated protein)
- RAI1 (retinoic acid induced 1)
- CDC5L (cell division cycle 5 like)
- RPS29 (ribosomal protein S29)
- PCDHA10 (protocadherin alpha 10)
- BPTF (bromodomain PHD finger transcription factor)
- TMEM229B (transmembrane protein 229B)
